Organism: Mus musculus
Source: Rat Genome Database disease ontology annotations
Evidence codes: IAGP association of genotype and phenotype; ISO sequence orthology

Genes annotated directly (9):
- Bag3 (BCL2-associated athanogene 3): ISO from ClinVar PMID:21361913
- Dync1h1 (dynein cytoplasmic 1 heavy chain 1): ISO from ClinVar PMID:25741868
- Dync2h1 (dynein cytoplasmic 2 heavy chain 1): IAGP from MouseDO; ISO from CTD; ISO from OMIM; 1 more
- Dync2i1 (dynein 2 intermediate chain 1): ISO from ClinVar PMID:23910462
- Dync2i2 (dynein 2 intermediate chain 2): ISO from ClinVar
- Ift80 (intraflagellar transport 80): IAGP from MouseDO
- Kif24 (kinesin family member 24): ISO from ClinVar
- Nek1 (NIMA (never in mitosis gene a)-related expressed kinase 1): ISO from ClinVar PMID:25741868
- Scn1b (sodium channel, voltage-gated, type I, beta): ISO from ClinVar PMID:19442771

Disease: asphyxiating thoracic dystrophy 3
An asphyxiating thoracic dystrophy that has material basis in homozygous or compound heterozygous mutation in the DYNC2H1 gene on chromosome 11q22.
Identifier: DOID:0110087
Synonyms: ATD3; polydactyly with neonatal chondrodystrophy, type 1; polydactyly with neonatal chondrodystrophy, type 3; polydactyly with neonatal chondrodystrophy, type I; polydactyly with neonatal chondrodystrophy, type III; Saldino-Noonan syndrome
Parent terms: is a asphyxiating thoracic dystrophy; is a autosomal recessive disease
